Organism: Homo sapiens
Source: Harmonizome dataset GeneRIF Biological Term Annotations
Set type: biological term
Association: gene-biological term associations from literature-supported statements describing functions of genes
Measurement: association by literature curation

Genes (18):
- CCL1 (C-C motif chemokine ligand 1)
- PPP2CA (protein phosphatase 2 catalytic subunit alpha)
- SP1 (Sp1 transcription factor)
- PLA2G4A (phospholipase A2 group IVA)
- STMN1 (stathmin 1)
- CCR8 (C-C motif chemokine receptor 8)
- ARNT (aryl hydrocarbon receptor nuclear translocator)
- CCL5 (C-C motif chemokine ligand 5)
- ESR1 (estrogen receptor 1)
- SRC (SRC proto-oncogene, non-receptor tyrosine kinase)
- AHR (aryl hydrocarbon receptor)
- IGH (immunoglobulin heavy locus)
- IGFBP6 (insulin like growth factor binding protein 6)
- CYP1B1 (cytochrome P450 family 1 subfamily B member 1)
- CYP1A2 (cytochrome P450 family 1 subfamily A member 2)
- BRCA1 (BRCA1 DNA repair associated)
- CD82 (CD82 molecule)
- CYP1A1 (cytochrome P450 family 1 subfamily A member 1)

Gene list: tcdd
